abnormal apical ectodermal ridge morphology
Mus musculus (genes given as human orthologs), Harmonizome dataset MPO Gene-Phenotype Associations

any structural anomaly of the multilayered ectodermal region at the tip of a limb bud necessary for the proper development of the underlying mesenchyme (Mammalian Phenotype Ontology, MP_0001676)

Link: http://www.informatics.jax.org/searches/Phat.cgi?id=MP:0001676
Set type: phenotype
Association: gene-phenotype associations from phenotyping studies of knockout mice
Measurement: association by various assays depending on phenotype

Genes (21):
- JAG2 (jagged canonical Notch ligand 2)
- RECK (reversion inducing cysteine rich protein with kazal motifs)
- TBX3 (T-box transcription factor 3)
- LRP6 (LDL receptor related protein 6)
- MYCN (MYCN proto-oncogene, bHLH transcription factor)
- CHUK (component of inhibitor of nuclear factor kappa B kinase complex)
- GAS1 (growth arrest specific 1)
- EN1 (engrailed homeobox 1)
- RSPO2 (R-spondin 2)
- BMP7 (bone morphogenetic protein 7)
- SFN (stratifin)
- DKK1 (dickkopf Wnt signaling pathway inhibitor 1)
- FGFR2 (fibroblast growth factor receptor 2)
- HAND2 (heart and neural crest derivatives expressed 2)
- LRP4 (LDL receptor related protein 4)
- GPR161 (G protein-coupled receptor 161)
- GLI3 (GLI family zinc finger 3)
- SP8 (Sp8 transcription factor)
- GREM1 (gremlin 1, DAN family BMP antagonist)
- TP63 (tumor protein p63)
- FUZ (fuzzy planar cell polarity protein)
